Set: odontoblast
Species: Homo sapiens
Database: Harmonizome dataset TISSUES Text-mining Tissue Protein Expression Evidence Scores
Description: Any of the elongated radially arranged cells on the surface of the dental pulp that secrete dentin. (BRENDA Tissue and Enzyme Source Ontology, BTO_0001769)
Set type: tissue
Association: protein-tissue associations from automated text-mining of biomedical literature
Measurement: association by text-mining

Genes (233):
DSPP, MMP20, AMELY, AMELX, MEPE, BGLAP, ALPL, ALPG, ALPP, IBSP, SPP1, RUNX2, COL1A1, AMBN, ENAM, SPARC, BMP2, DMP1, NES, PHEX, FAM20C, MSX2, SP7, MSX1, BMP4,
TGFB1, TUFT1, BGN, TBC1D19, FN1, KLK4, FBLN7, PAX9, OMD, MMP25, GDF11, TNC, NFIC, BMP7, DCN, FAM20A, COL1A2, DLX3, AMTN, SLC39A13, PPA1, FGF23, CALCA, MCAM, MATN4,
LHX6, WNT10A, KAZALD1, SMAD4, DLX5, TRPV3, SMAD2, MMP2, CLCN7, TRPA1, LOXL3, HEBP1, SHH, TRPV2, LOXL4, NOG, FGF1, ODAM, TGFBR1, NOTCH2, CALB1, TRPM8, FAM20B, TRPV1, TRPM3,
MATN2, ANKH, CLCN5, OFD1, TGFBR2, CA11, TLR2, SCN10A, TAC1, GJA1, PTH, TRPV4, S100G, DNAJC10, NOTCH2NLA, MGP, PCNA, DSP, CSN1S1, GABRB1, FGF2, ACP3, GDF7, AXIN2, DLL1,
MMP3, NOTCH1, MMP14, TRPS1, NGFR, ASPN, TIMP2, LGR5, GPC2, ENPP1, HMOX1, PMF1, LOX, DKK1, MMD, DEFB1, DKK2, FGF4, FGF11, TLR4, TGFB2, VCAN, VDR, SMURF1, FGF12,
MIR32, FMOD, MMP9, DEFB4A, NGF, CRABP1, PTHLH, DNAH8, NFE2L1, DPM1, MMP8, KLF4, WNT6, LOXL2, C3orf18, TGFB3, PTH1R, TJP1, NPS, USF1, JUN, AHSG, DLX1, KDM2B, BBX,
ITM2A, LAMP2, FHL2, STPG1, PDPN, FBLN1, TWIST1, TUBA1B, RELN, KRT14, SACK1H, SV2C, MNX1, RUNX3, SENP6, ALMS1, NACA3P, MYD88, LUM, JAG1, IARS1, CTSD, SMAD6, BBS4, IGF1,
TNFRSF11B, PCSK6, ARSD, TSPO, RBP2, NFIX, CELSR1, PTPRR, IFNGR2, FGF14, VCL, BMP3, SP6, OSTM1, SOX9, FGF3, MAPK13, WNT5A, BMP6, ARSL, SCN8A, CRABP2, HRAS, ABCG2, GHR,
HLA-DRB4, NOTCH3, CREB3L1, CCL16, BCAN, BAMBI, CSNK2A1, WNT10B, FGFR2, GDF5, MEP1B, MEP1A, CXCL2, AOC3, RALB, CASP3, MMP17, OSR2, FZD1, ADAMTS4, NOD2, MAP2K6, SV2B, BSG, CSNK2B,
NOTCH4, SMAD7, HBA1, SDC1, TIMP1, NPY, MTNR1A, WNT16
